GO term: G protein-coupled serotonin receptor complex
Species: Mus musculus
Database: Gene Ontology annotations
Description: A protein complex that is capable of G protein-coupled serotonin receptor activity.
Identifier: GO:0098666
Synonyms: G-protein coupled serotonin receptor complex
Parent terms: is a signaling receptor complex
Aspect: cellular component
Evidence codes: IDA direct assay; IEA electronic annotation; ISO sequence orthology

Genes annotated directly (4):
- Htr2b (5-hydroxytryptamine (serotonin) receptor 2B): part of, IDA PMID:17325130; IEA; ISO
- Htr2c (5-hydroxytryptamine (serotonin) receptor 2C): part of, IEA; ISO
- Htr2a (5-hydroxytryptamine (serotonin) receptor 2A): part of, IEA; ISO
- Htr1b (5-hydroxytryptamine (serotonin) receptor 1B): part of, IDA PMID:17325130
